Gene list: abnormal circulating lactate level
Species: Mus musculus (genes given as human orthologs)
Database: Harmonizome dataset MPO Gene-Phenotype Associations
Description: any anomaly of the amount of lactate in the blood which is produced from pyruvate by lactate dehydrogenase (Mammalian Phenotype Ontology, MP_0013403)
Link: http://www.informatics.jax.org/searches/Phat.cgi?id=MP:0013403
Set type: phenotype
Association: gene-phenotype associations from phenotyping studies of knockout mice
Measurement: association by various assays depending on phenotype

Genes (16):
- BCS1L (BCS1 ubiquinol-cytochrome c reductase complex chaperone)
- CEBPD (CCAAT enhancer binding protein delta)
- ESRRG (estrogen related receptor gamma)
- ETHE1 (ETHE1 persulfide dioxygenase)
- KLF15 (KLF transcription factor 15)
- MT-CO1 (mitochondrially encoded cytochrome c oxidase I)
- OXCT1 (3-oxoacid CoA-transferase 1)
- PCK1 (phosphoenolpyruvate carboxykinase 1)
- PDK4 (pyruvate dehydrogenase kinase 4)
- PFKM (phosphofructokinase, muscle)
- SCG5 (secretogranin V)
- SLC13A5 (solute carrier family 13 member 5)
- SLC25A4 (solute carrier family 25 member 4)
- SOD2 (superoxide dismutase 2)
- TXNIP (thioredoxin interacting protein)
- UCP2 (uncoupling protein 2)
